Organism: Mus musculus
Source: PathWhiz, Enrichment Map gene sets
Note: members projected from human orthologs

Genes (28):
Hsd17b10 Ivd Acadm Mccc2 Hibadh Oxct1 Pccb Bckdhb Auh Bckdha Acad8 Aox1 Pcca Acaa2 Dbt Aldh2 Acads Acat1 Abat Dld Aldh6a1 Hibch Acadsb Bcat1 Echs1
Hmgcs2 Hmgcl Mccc1

Pathway: Isovaleric Aciduria
Identifier: PW000091
